Organism: Homo sapiens
Source: miEAA, NPInter mature

microRNAs (3):
- hsa-miR-103a-2-5p
- hsa-miR-107
- hsa-miR-502-3p

microRNA set: NPEPL1
